GO term: dormancy process
Species: Pseudomonas aeruginosa PAO1
Database: Gene Ontology annotations
Description: A developmental process in which dormancy (sometimes called a dormant state) is induced, maintained or broken. Dormancy is a suspension of most physiological activity and growth that can be reactivated.
Identifier: GO:0022611
Parent terms: is a developmental process
Aspect: biological process
Evidence codes: IBA biological aspect of ancestor

Genes annotated directly (1):
- PA4463 (hypothetical protein): involved in, IBA
